GO term: lactate transport
Species: Candida albicans SC5314
Database: Gene Ontology annotations
Description: The directed movement of lactate into, out of or within a cell, or between cells, by means of some agent such as a transporter or pore. Lactate is 2-hydroxypropanoate, CH3-CHOH-COOH; L(+)-lactate is formed by anaerobic glycolysis in animal tissues, and DL-lactate is found in sour milk, molasses and certain fruit juices.
Identifier: GO:0015727
Parent terms: is a monocarboxylic acid transport; is a organic hydroxy compound transport
Child terms with annotated genes: lactate transmembrane transport (2)
Aspect: biological process
Evidence codes: IGI genetic interaction; IMP mutant phenotype

Genes annotated directly (1):
- JEN1 (Jen1p): acts upstream of or within, IMP PMID:15764370; IGI with SGD:S000001700 PMID:15764370

Further genes annotated to more specific terms (1):
- JEN2 (Jen2p)
